# Headache

Organism: Homo sapiens
Source: DisGeNET, all sources
Class: Sign or Symptom

Score 0.3 or more (5):
IL6 CSF3 IFNA2 GNRH1 OXT

Score 0.1 to 0.3 (180):
KRIT1, MSX2, PDGFB, SLC12A3, ADAR, ADRA2B, APC, APP, FAS, FASLG, ATP1A3, BRAF, BRCA2, C1QA, C1R, CACNA1D, CALCA, CAPN1, CASP10, CLCN1, CLCN2, CLCNKB, CTLA4, CTNNB1, CTNND2,
CYP11B1, CYP11B2, CYB5R3, DNAH5, EGF, EPOR, ERF, BPTF, FGFR2, FLI1, FLT1, FXN, DRC4, CFH, HLA-DPA1, HLA-DPB1, CFI, IRAK1, IRF3, JAK2, KCNA1, KCNJ5, KIT, LRP1, LRP5,
MAOA, CD46, MEF2D, MEN1, MPL, MPV17, MT-ATP6, MVK, NF2, NOTCH2, NPC1, NTRK2, POLG, PRKCD, HTRA1, PRTN3, PTEN, PTPN11, ALDH18A1, RASA1, RPGR, SCN2A, SLC2A1, SLC20A2, SMARCB1,
SPAG1, SPP1, STAT4, CNTN2, TGFB1, THPO, TP53, TTR, VHL, EPM2A, OFD1, DNAH11, KYNU, AIP, USP8, FHL5, KIF23, LPIN2, TMEM94, ATG13, SH2B3, FARSB, RASGRP1, CCNO, IRAG1,
BTN2A2, RNASEH2A, SLC19A2, CORIN, PDCD10, TREX1, ASTN2, MACF1, DNAAF11, SAMHD1, DNAH1, PTPN22, DNAI1, STK36, IFT81, SOST, NME8, ZMYND10, PIGT, SUFU, ADA2, HYDIN, TET2, CNNM2, DNAAF5,
CCDC40, ODAD2, DNAAF2, CFAP298, CAMK1D, NUFIP2, NLRC4, PLEKHA1, PRDM16, CDH23, IFIH1, DNAI2, FKRP, CDC73, RNASEH2B, EFL1, L2HGDH, VANGL1, ODAD4, DNAL1, CCM2, RSPH3, RNASEH2C, CFAP300, ZFHX2,
DRC2, RSPH1, NLRP12, DRC1, ODAD1, NLRP3, LRRC56, ODAD3, DNAAF1, DNAAF6, NOL4L, DNAAF4, NAGS, RNF168, STOX1, RSPH9, PHACTR1, GAS2L2, MYO1H, LAMA1, CCDC39, MCIDAS, RSPH4A, DNAAF3, DNAJB13,
NHLRC1, DNAAF19, SAMD12, HELLPAR, LINC02210-CRHR1

Score below 0.1, mostly text-mined (153):
S100A12, TTN, CACNA1A, ADCYAP1, CRP, CSF2, LAMC2, COMT, HTR1B, PTH, APOE, PRL, PTGS2, VIP, TRPV1, MZB1, GOLPH3, ALDH2, SERPING1, CNR1, ACE, DPP4, GAD1, GLP1R, GPT,
IL1B, OPRM1, POMC, SLC6A4, TAC1, ACHE, ADCY5, ADCYAP1R1, ADORA1, ADORA2A, AKR1B1, AR, ATP1A1, AVP, AVPR2, BDNF, CALM1, CALM2, CALM3, CASR, CAT, CD6, MS4A1, CISH, COL11A1,
KLF6, CUX1, CX3CR1, DDC, DPT, DRD2, DUSP2, EDNRA, ENO2, ERBB2, F9, FDXR, FGFR3, FLNA, GCG, OPN1MW, GLA, GPX1, GRIA1, HTR1A, IFNA1, IFNA13, IFNB1, IL1A, IL2,
IL5, CXCL10, KRT7, MEFV, MMP9, MT-CO1, MT-CO2, MTHFR, NARS1, NF1, NFKB2, NGF, NOS2, NOS3, OAS3, FURIN, SERPINE1, CNTN3, PDE4A, PIK3CA, PLXNA2, PNOC, MAPK1, PSEN1, PTGDS,
PTGS1, PTPRF, PTX3, ACSM3, SCN1A, PMEL, SLC1A3, SLC6A3, SNAP25, SST, TAL1, TNF, TWIST1, VDR, VEGFA, WAS, WFS1, PSMG1, TP63, PDE5A, TRPA1, SLC16A4, SLC16A3, SH3BP5, BAG3,
SART3, TSHZ1, TPX2, GCA, SND1, HPGDS, AK3, SCLY, KRT20, SAGE1, GRHL3, TRPM8, EHMT1, CAMKMT, SPNS1, ASCC2, MTDH, CDAN1, IS1, DOK7, MIRLET7B, MIR629, OPN1MW2, ZGLP1, MIR320C1,
OPN1MW3, MTCO2P12, STIN2-VNTR

UMLS: C0018681
